Set: Eclampsia
Species: Homo sapiens
Database: Enrichr library Rare Diseases GeneRIF ARCHS4 Predictions
Set type: genes associated with a disease
Resource: https://www.ncbi.nlm.nih.gov/gene/about-generif

Genes (200):
TNFRSF1A, LILRB2, IL15RA, SERPINB2, LAMB2, LRRC32, IL1R1, LRP1, NIPAL4, PXDC1, NINJ1, NAGLU, G0S2, MYO1C, LILRB4, TFE3, MYO9B, METRNL, LACTB, SIRPA, CTSA, IL1B, NIBAN2, EPAS1, CD63,
IL1RN, STOM, TGFBR2, ISY1-RAB43, ACP2, TIMP2, PPARD, RRBP1, EMP1, CTSL, NECTIN2, CD151, EMILIN2, SQOR, PILRA, SELENOP, WDR1, TNS3, CD40, PDGFB, SERPING1, ACOD1, FURIN, C2, MGLL,
STAB1, DRAM1, C1S, ADORA2A, OGFR, ZC3H12A, CD68, NFKB2, TNFAIP2, DHX58, TNF, IER3, GNAI2, PTX3, MVP, CEBPB, TBC1D2B, PFKFB3, CXCL16, GPR84, LGMN, TMBIM1, CHMP4B, PLEKHO2, FLVCR2,
TPP1, PLXND1, BMP1, HELZ2, EHD4, RAB5C, MMP14, SBNO2, RIPK1, C1R, ZDHHC5, GSN, SLC12A4, PLAUR, MSC, GRAMD1A, IL27, PLEKHM2, SLC2A6, PIM3, LHFPL2, H6PD, TMEM127, CD93, CASP5,
CTSD, ICAM1, MAN2B1, CXCL3, FCGRT, IL13RA1, SIGLEC1, RNF19B, IFNGR2, ATP13A3, IGF2R, FNDC3B, ZNFX1, SPSB1, TLR2, TRIP10, PSAP, GNS, MMP19, CD163, LTBP2, ABCD1, PDCD1LG2, PTPN1, LRP10,
TNIP1, TLN1, IRAK2, SQSTM1, MOB3C, FTL, SLC15A3, NUCB1, CHPF2, RRAS, LAMP1, MGAT1, CLCF1, GRINA, SPHK1, IL6, ACVRL1, CCR5, TSPAN4, TRAF1, OASL, CEBPD, CTSB, GASK1B, C1QA,
FAM20C, GRN, LILRB5, ARHGEF11, EHD2, PTGS2, SOD2, NID1, NDST1, ANO6, MAPKAPK2, CD274, ACSL1, SOCS3, RAB7B, SLAMF7, TRIM25, GAA, CDKN1A, DSE, TOM1, ANPEP, NFKB1, SDF4, SNX9,
ARHGAP31, SRC, ANXA5, CTSZ, NPC2, ECE1, FOSL2, ADM, TNFRSF1B, TICAM1, RELB, TYMP, PALM2AKAP2, CCRL2, C1QC, SLC43A2, XXBAC-BPG116M5.17, CREG1, ENG, BCL3, AMPD3, EHD1, RAB20, HEXB, PML
